microRNA set: GO0060081 membrane hyperpolarization
Species: Mus musculus
Database: miEAA, miRWalk GO mature

microRNAs (11):
mmu-miR-19b-3p mmu-miR-15a-5p mmu-miR-205-5p mmu-miR-541-5p mmu-miR-181a-5p mmu-let-7b-5p mmu-miR-34b-5p mmu-miR-223-3p mmu-miR-7b-5p mmu-miR-425-5p mmu-miR-149-5p
